GO term: iron import into the mitochondrion
Species: Caenorhabditis elegans
Database: Gene Ontology annotations
Description: The process in which iron is transported from the cytosol into the mitochondrial matrix.
Identifier: GO:0048250
Synonyms: mitochondrial iron cation transmembrane transport; mitochondrial iron transport
Parent terms: is a iron ion transmembrane transport
Aspect: biological process
Evidence codes: IBA biological aspect of ancestor

Genes annotated directly (1):
- slc-25A37 (Mitoferrin): involved in, IBA
